Sox17
Mus musculus (genes given as human orthologs), Harmonizome dataset JASPAR Predicted Mouse Transcription Factor Targets 2025

SRY (sex determining region Y)-box 17. This gene encodes a member of the SOX (SRY-related HMG-box) family of transcription factors involved in the regulation of embryonic development and in the determination of the cell fate. The encoded protein may act as a transcriptional regulator after forming a protein complex with other proteins. [provided by RefSeq, Jul 2008] (NCBI Entrez Gene Database, 64321)

Link: https://ncbi.nlm.nih.gov/gene/20671
Set type: transcription factor
Association: target gene-transcription factor associations predicted using known transcription factor binding site motifs
Measurement: association by computational motif search

Genes (2500):
SYCP3 PRAMEF7 SPIN2B DEFA6 VN1R5 OR5P2 PRL OR8K3 OR4C15 ZNF34 OR8G5 SERPINB9 MRGPRX1 TAS2R14 SPOP OR4A16 CLDN34 OR5B3 ALYREF FPR2 IFNA7 SLC22A9 EIF1AY CHIA CWC22
TRIM5 MSANTD5 HSD3B1 PRSS2 PCDHB5 ZNF429 KLK1 OR2AG2 SULT2A1 RBMY1D KRTAP4-5 OR14C36 OR4C46 MAGEA10 SSX4B KRTAP10-11 OR2T5 CDC5L POTEA RNASE3 OR14A2 VN1R4 TCL1B OR4X2 CD300LF
CES2 OR10A3 TAS2R46 KLRC1 OR2A14 CYP3A5 OR2Y1 OR5H15 ZNF780A LY6S SLCO1A2 ERVFRD-1 OR5T2 OR10AG1 CCL21 SPATA31F1 FAM9B OR4B1 ZNF845 ZNF233 SIRPB1 AOC1 PCDHB4 OR5AN1 H2AL3
RDH16 ANG OR5AC2 H2AB2 OR5D14 KHDC1L OR2AJ1 OAS1 H4C15 OR7G1 KRTAP13-3 GZMB OR51V1 CYP4F12 MNDA OR8D1 OR5D3 UGT1A7 CLEC2D OR7E24 SOAT2 CD209 AADACL4 OR4F17 TAS2R13
OR5D18 GAL3ST3 EIF4A3 TAAR8 OR2H1 KIR2DL4 MAGEB6 KLRB1 OR2A1 OR56B1 AKR1B10 SERPINB6 KRTAP4-12 LOC107987479 KRTAP4-3 OR7G2 H2BC13 PCDHA9 FBXW12 OR51B6 GPR34 VWA5A SERPINA3 CSTA OR11H7
C4A OR4D10 SLC38A1 SLC48A1 CLRN3 TMEM242 CLEC10A OR10G9 PRR23B OR7A17 SLC9A7 OR8H3 CLEC4C OR10A2 PNKD S100A9 CYP4F2 NLRP12 ZNF724 OR2W1 PCDHGA5 OR2AK2 CCR1 OTOL1 NLRP9
OR7G3 OR5K4 ZNF558 PSME1 TAC4 NUBP2 CD226 ZNF212 SLCO1B1 ADH7 OR3A1 PDHX SMPDL3A IFIT3 OR5L1 TMEFF2 SENP7 PGLYRP1 SERPINA1 AKAP4 PPP4R3C SPATA31H1 NLRP10 OR4C16 BTG2
GBP6 MMP1 H2AP MAGEB18 OR56A4 VLDLR OR5M1 TGM4 TCP10L GALP COPS3 PCDHA10 APOL3 OR10H2 OR13F1 OBP2B BUB1B-PAK6 BRMS1L SPINK9 ATG4D MBD3L1 SLPI PCDHA2 IQCF1 OR8B3
HLA-DQB2 HELQ MRPS18C NOX1 RAB3B ZNF775 TRIM38 OR4C45 GRAPL REG1B PRLR KNG1 VSIG10L LILRB5 TGFBRAP1 OR4K15 NIPSNAP3A MS4A3 MPEG1 DNMT3L JCHAIN FCER1A ANKRD40 TAS2R10 AKAP9
ANKUB1 OR2T7 OR4C6 ENTHD1 TADA2A ASB5 SUCLG1 TSPAN10 ACOT1 SPATA21 RTL8C MTERF2 FOXJ2 ABCB8 JKAMP ERICH2 TRMU ATG14 NLRC4 OMD PROSER3 EPYC LPA ZPLD1 OR9I1
TREX2 GSDMA PTRH2 PCDHGC4 BSPH1 PRSS56 NEU3 LRFN3 SERPINB1 DSG3 ADCY10 SMARCAD1 TPH2 MMP12 OR5B12 SLC28A2 RBM25 CDCA7L PRR18 DUSP18 OR6F1 MS4A6A UGT2A2 PZP GLIPR1L1
ATG4A KNCN DEGS1 PCDHGA4 GSDMC ALOX5AP CSRP1 DSCAM OR56A3 NPRL3 C1D GATB NOPCHAP1 INS BORCS5 VWA2 TRIM26 STX18 DSG1 CD200R1 CREBZF SRP54 RBAK-RBAKDN ZNF561 FYN
SPECC1 SPRR3 OR5K3 DNAJB4 PCDHA4 FAIM DCAF8L1 PPM1F PEX16 CFHR1 XKR7 DNMT3B OR5M9 KLHL4 SPMIP5 OR8K5 OR5T3 MLLT10 FIBP LITAFD GARIN3 MED12 MAP4K5 OR9G4 SLC13A1
CHORDC1 PSMA4 CTAG1B RBMXL3 RNF128 MS4A5 CHAC2 CXCL3 OR5A1 IPO8 LOC112694756 NUPR2 SERPINB3 TIMMDC1 KCNH8 VWA3B SOX30 NUP210L RNASE1 MUC3B CTNNBL1 OR6C1 KCNJ13 PGGHG DACT3
RNF216 OR10Q1 COLQ ZIK1 MYEF2 BPNT1 DUSP12 GLMN KRTAP5-11 VEPH1 SPSB3 OR6K2 OR10X1 OR7D4 MPZ RAD21L1 HAMP GZMK KCNMB3 MANEA KCNJ5 GALNTL6 KRTAP13-2 PCDHGB7 DDIT4L
HGD OR6C76 OR13G1 SPINK5 PLSCR1 TNFRSF10D ZC2HC1A OR52H1 ERH SOAT1 PMP22 FNDC9 OR1A2 DEFB132 PSMA7 TTC39C RB1CC1 RPE65 EIF3J SAMD3 B4GALT7 TEDDM1 TLN2 MYCL AGXT2
PHF11 HIF1AN TFPI2 SLC39A12 CCNB3 RPL15 ATP6V1H RGS20 OR4A47 HAVCR1 MFN1 CRISP3 GNG10 ASIC5 AQP4 SLC6A20 INTS4 SND1 CFAP107 GMFB ANKRD42-DT EPC1 GRIN3B ACTR5 CROT
ACACA DDX18 HSD17B12 SLFN12L ADAM20 LPGAT1 AQP12B SHOC1 ARHGEF2 ACRV1 PASD1 PPME1 TMC1 ARHGAP28 DYSF HSPB6 PTGER2 SPINK14 SUPT20HL2 CA13 HLA-DMB MICA OR51Q1 VPS41 FTL
CDH15 TP53RK SKA1 ENDOG ACOT13 UBB OR52R1 OR52N2 OR1N1 CLRN1 TARS2 TEX47 VEGFD XRCC4 TMEM167A GLIPR2 CDK2AP1 KLF17 H1-3 EMB TCEA1 DIDO1 FDFT1 SPAM1 ARB2A
SAXO1 DLEC1 TRIM6-TRIM34 KRTAP16-1 THOC2 NOX3 PMEL UBASH3B GPR31 PCDHGA6 RAD9B VPS29 SLC60A2 KPNA2 KLHL31 IVD CEP44 FBXO8 MYOZ1 USP44 STIM2 ZC2HC1B FNDC7 BCL2A1 PRPSAP2
ST20-MTHFS SENP2 PARP9 GRB14 P2RY12 CCT6A OR10AD1 YES1 CRYBA1 OR8U3 LEAP2 KLHL28 RSU1 COLEC12 CCDC24 GRAMD2B CTSC WDR62 ZWILCH OR5I1 SARM1 TMEM205 CCDC159 SLC5A12 MTO1
TRAPPC6B OR5AL1 CCDC30 PCDHA11 OR6C6 OR5K2 CKS1B MED10 OR5W2 CFI SLCO6A1 DGAT2L6 SPINT4 OR9K2 BANF2 ISOC2 RIBC2 SULT1B1 ERMARD TRIM43B NR2E3 PIGR SPDYE21 OR8K1 SLAMF1
MPP3 UPP1 DGUOK PGM3 RBM4B ABCB11 SMIM10L1 FZR1 OR10V1 RPS16 CES1 GARS1 RAB5A SLC25A2 CDHR4 FUBP1 TCF20 MACC1 TBCE CYP19A1 VAMP1 SAPCD1 CYP2A7 NAALADL1 DCSTAMP
OR51F1 MGAM2 PDSS1 PTP4A1 CCDC3 SAAL1 PPDPF ASCC3 PCDHB6 SH2D1A CAPSL GALNT11 SLC12A3 CCL28 LEPROT NEU4 G6PC3 ANXA13 ABCG1 RTP4 DYM LCTL LANCL2 CRYGS RUVBL2
SPATA4 OR52N4 OR9Q1 KLHL40 TMEM123 CERS1 DEFB110 PTPRC AS3MT GDF2 MAPK8 PCMT1 LATS1 FLYWCH1 MAPRE2 ZBTB7A PDGFRA ACOT9 NRDE2 FMO4 OR52J3 MDFIC2 SH2D4B ZNF292 LALBA
GSTO2 CRB1 LLGL1 TTC39A WDR54 TAS1R3 VTN RHOT2 PTPN6 SLIT3 TMEM154 ACTL9 PXDN ZWINT CD79A SACS MNS1 PLEKHS1 MGST1 APOC3 SCIMP CDKAL1 OR8U1 CCDC192 RTN1
GMPR LIPF DRD3 OR4D1 SELL TMEM225 MYBPC3 FRRS1L SIAE SUCO CDCA2 OR6C75 GPR180 RAP2B SFRP4 HUWE1 AKR1D1 RBMXL1 LGSN ZNF879 PHTF2 SPAG16 PCDHGA10 EFCAB14 NTRK2
C5 CD300LG MAJIN KIF4B CRTC1 SBSN POLR1B ACTBL2 DCUN1D1 PCDHGA9 CBLN1 CPA4 VIPR2 KRT5 ECI2 OR2K2 OR1I1 SCARB2 B2M DLGAP1 PDIA6 MYH15 STAB1 DDO COX20
PIGG SLC16A4 PIAS1 ZNF510 H1-1 ASB8 CAPZA2 TMEM252 AHCY FFAR1 ZAN CBR1 PAIP2B ALDH1A1 PMFBP1 BBOF1 VEZT CEP72 SH2D6 PSMB3 VIPAS39 CELSR3 IL36G SAXO2 EFL1
PEX2 LCN9 HSP90AA1 TMEM182 EDN1 HAVCR2 TG UBD PIM3 PLPPR2 NPW OR8B12 PACRGL TESK1 CBY2 PCDHB11 GADL1 CHMP6 FRK CUL9 PDCL3 MIURF PELI1 TKT HACD3
HRNR DIPK1C CST3 CHN1 CRABP1 IQUB RIOX2 GPR65 CALD1 ATAT1 RNF103-CHMP3 CFAP73 KLHL38 HYCC2 PRKD2 RBM19 TMEM61 TRAPPC5 FIGLA SPMIP1 TNFSF9 CPNE2 GPC2 STAG3 CRLS1
ERO1B CDK16 SNX4 NFIB PIGO EDAR TENT5B SPACA6 DEFB130B CNTN6 CYP21A2 RAB1A FJX1 TMIGD1 JARID2 GPR37 CYP7A1 ZNF691 HAO1 LEKR1 SRPRB ARHGAP36 SEC11C CRISPLD1 SPON1
SCO2 SNX10 SLFN11 TAS2R42 RBM47 IRF6 DEFB105B CLU CASP2 ATP8A2 DNAJC5 TERF2 TANK STOM LNPK ALKBH8 SPTLC3 KBTBD6 IFNG OR10D3 PCSK1 CFAP69 ARL11 OR52N1 MCM3
PPP1R14D TSPAN32 GSTP1 ADAM29 HCST OR51E2 OR51C1 CNOT6L RPS6KA3 SEPTIN10 SPATA6L DNASE1L1 BIRC2 KRTAP5-2 MCM6 DDAH1 C2CD3 SGK3 ZZZ3 TSPAN13 GAPDH C4BPA ZNF266 GNAT3 NDUFS4
GPR171 ABL1 VDAC2 CHRNA1 MTMR12 RAB27B TMEM35A POT1 MRPS26 TMEM38B RNF26 GIMAP6 NUDT14 CPXCR1 TMEM275 TNN SLC6A4 ABHD12B NXF3 ENGASE HINT3 SPATA17 IL36R COA4 GRN
ZNF358 ASZ1 TMEM60 MGP GLIPR1L2 DDX39B TNP1 EIF4ENIF1 ENO1 FRMD7 CAVIN4 DYNC2I2 SLC22A14 STK4 SLAMF9 SLC16A12 OR4F6 CACNA2D4 CASD1 CXCR2 RNASEH1 TMEM214 MAD2L1BP TCEAL9 RNASE9
PRPF18 LCE5A ARMC3 OR51A7 SIX5 TUBGCP5 CDRT4 ARSJ ATP11C KRT12 KIF24 MARCO DNAJC5B OR5F1 COL27A1 RORA LIN7C ACSM2B NT5C1B-RDH14 CLEC4M ARHGAP29 SLC10A6 CCL8 DLK2 ARID5B
INTS3 OR13A1 CIMIP7 TDP2 UMOD DNAJA4 SELENBP1 DNAJC14 SLC4A1AP CUTA STPG4 GNGT1 CSTF2T KDM6B NCR1 NKX2-6 OR4S2 STMN3 SMCO2 AKAP12 KYAT1 RBM22 MSGN1 NCKAP1L CLDN5
CASQ2 ZNF747 PNMA8A SMIM30 ALPP SLC13A2 EDC4 OR8D2 PDE6H TRIM45 SLC45A2 PSPH CSRP3 CDH4 PYROXD1 SPPL2A RBIS AIPL1 SHF M6PR GRIPAP1 TTR ANKRD37 PGAP1 PLK4
DNAH7 SSTR5 IBSP NSFL1C CLEC9A CYP4F8 SLC38A5 TOGARAM1 OLAH MSANTD3 METTL2B TMBIM1 NDFIP1 APH1B LRRTM3 SSR3 NR2C2 CFDP1 TMEM178B ERICH6B GABRG1 DHCR24 TSSK4 ELOVL5 LNX2
TEX35 TC2N OR52K2 PIAS4 KLK6 REG1A SH2D2A PABPC3 VIT MZB1 GIMD1 LPAR4 AGL USO1 AGTR2 TRABD EMC2 MSRB2 EPHA7 DAND5 GALC KCTD18 OR5BS1 SLC35F5 MUSK
SCN3A PDIA4 FSTL1 GNL3 PBRM1 CHIT1 CCDC14 SPNS1 MS4A2 ZBTB32 TLR6 CCDC172 ESM1 GRAMD4 CSTL1 PCDHB7 ADAT2 ZFP36 SIRT4 CSF2 OR6X1 RAB5B SERPINB5 ECT2L RMDN2
SUFU PLA2G6 HSPA9 ADGRF3 PDZK1 CD160 SEPTIN6 PREX2 TENM4 MRPL36 PSMD12 PSMB10 CCDC97 CFAP126 PNRC1 CNTLN SPAG6 ARHGEF33 ANKMY1 LRRC43 IL31 CD1D MKNK1 PSMD6 CD24
SAR1A FGF10 TFAP2D RANBP10 LYSMD2 CNGB3 TINAG SGMS2 RPL38 KCNJ14 MTM1 DNAJC6 AMN1 EPX RAI2 DYNLT1 XPO4 ADRA1B C1QTNF2 FREM3 UNK PWWP3B GPR141 SELE ENTPD4
BMP10 MCM7 LDHD MPZL2 CPVL PHAF1 PLEKHO2 CMC4 DISP1 SMC1B OR2T1 PEX11G FSD1 DEFB131B DYNLT2 OR52E6 PHC1 KLK9 PCDHGA8 ZNF532 CD96 DIPK2B CD300C NRL VCAM1
PAFAH2 ACAD10 TMPRSS7 GSK3B METTL22 UTP14C AP1B1 RNF207 POLG2 FRMPD3 SCAF8 OC90 STARD3 PDCD1LG2 CACNA1C PLPPR3 NXT2 MRPS15 SYN2 CALCRL SACK1A DACT1 ODAM PHLDB2 GJA8
RPS14 KRTAP27-1 RRS1 GPNMB ZNF287 LARGE2 UGT2A1 TSBP1 CD247 ZNF830 CCT6B NT5DC2 DDX59-AS1 CCDC34 MARCKS MATN2 ZMAT4 SLC36A3 S1PR4 APTX KLF7 LNP1 HLA-DRB5 NOM1 DCX
PCDHGA1 MYRFL OR2A25 TMEM95 SERPINB10 CLDN20 FBXO38 ZMYM1 H2AC4 RAB13 RXFP1 SLC36A1 PLP2 GHRHR MEAK7 LMOD2 ANGPTL3 TAS2R60 NFATC2IP EID3 ZSCAN18 FLT4 FBXW10 FBXO15 SELENOI
PDZD9 IRAG2 RNASE4 CLASRP DPEP2 TMEM258 SMPX SLC46A3 SFXN1 LKAAEAR1 CXCL12 WSCD1 CEP57L1 COL4A2 SERINC3 SDHC PDZD2 ZNF420 CR2 CDKN1B CRYBG2 CACNG1 LRRC58 DHX40 IFNE
RICTOR IFIT1B SMC5 LPP HEATR5B GPATCH11 CHMP1B OR11H6 ZNF239 CHST7 GOLPH3L KCTD20 PRX MROH1 CTSS B4GAT1 CCDC178 SAP30BP RBMX2 MGAM LAMC3 RBBP8 OR2L13 AURKC ATXN3
BCKDHA SMIM9 DCAF1 PITPNB TMEM47 MID2 KNL1 OR13D1 PIAS2 SPATA31A1 IL1R2 UGT1A3 CPT1A ATG2A SLC39A2 ARL9 WDR17 SERBP1 BOLA2B WDR77 FAM124B PIF1 BRF2 STMND1 ZSCAN12
FBXO44 NYX YKT6 NDUFB2 ASCL4 COASY NR5A2 PIGA AGXT DNAJA2 CLPS NMRAL1 MYLK4 PRRC1 ITGA6 ELFN1 DMAC1 CHRNB3 CHRNA2 CSRP2 KCTD4 TRIM37 FBXO22 ANGEL1 CLEC7A
CFAP45 SIPA1 KRT36 EIF5 SLX9 DDX1 CASQ1 AVPR1B HID1 CDK20 GBP5 ALKBH3 BMP3 ABCA4 SLC22A13 MAGED1 CLDND2 TCHHL1 TMEM217 DNAH8 ANAPC15 RNF114 TEKT1 DRG2 CCNDBP1
TOX2 ST3GAL3 GIPC1 ADCY4 ODF1 HMGN5 B9D1 BEND5 OR6B1 LCP2 PAN3 MAGIX IPO9 B4GALT3 DCLRE1C ZBTB17 PTGR2 CIB3 EIF5A2 PYM1 LRMDA HAGHL CUL2 ANKRD2 PAPPA
UGT1A1 SGO1 UBE2U PUM2 APOA4 CYRIA TRIM31 GPHB5 ATF3 FUCA2 RERE TMEM278 SERPINA5 ARMCX6 FCMR EXPH5 PDCL GNAL GOT1L1 TMOD3 ATP6V0D2 PLA2G4C CHRM2 MUC20 OR9Q2
YBEY OR10S1 OR6C3 OTOA TINAGL1 NDUFAF4 TNS2 SLC38A4 ST7L OSTC HFE PPIH POM121L12 NUDT5 CDC123 OR52B6 SRSF4 DPEP3 WBP1 MORN4 PIGP NME3 ZFP14 TSPAN3 RSBN1
CDC25C SGCE DDX11 CCNA1 NMT1 DCAKD KCTD9 METTL27 LGI4 IL1B TUSC3 ACOXL POLRMT BCL2L12 LIMD1 CA2 TRIP10 CHRM1 FAHD2A EFCAB8 PRDM4 EHF FGD6 FLAD1 UGT1A6
SNRPN ADCK5 ERICH3 USF1 FCRL1 CDH9 LARP4B TMEM17 MGAT5B ARF5 KAT2B PECAM1 POU5F2 OS9 ADGRB3 HSPA5 ALG13 LRRCC1 DIS3 PIBF1 CENPP LANCL1 OR5J2 RDH11 ATP2B3
GSTM1 PRKCB C1QTNF5 RWDD2A TAFA2 PKD1L3 NABP1 OR52D1 PCGF2 SNF8 ZBTB11 SPATA46 CFAP141 TEX13D CROCC2 IDH3A TNFAIP8L2-SCNM1 LYSMD1 PPP1R9A NAA40 MBD4 OGT SERPINA9 PIMREG FOXC1
PGK1 NUPR1 MEX3B CDCA3 USP5 PSEN1 TTC9B PCDHB1 OMG RRP1B RBM7 TRAT1 SPATA31G1 CES3 CES4A CLDN10 GGT6 POLN HAUS3 SLC9C2 CD3E SLC5A1 CHRNE TEC TAS2R40
ABCB1 GLS2 SPMIP10 GOLGA3 HBA2 NDUFB3 VCL TMSB4Y TMEM248 DLC1 ZC3H10 SLC26A1 ITGBL1 BPI SESN3 JMJD6 METTL23 PHF20 LIAT1 LRP10 MAN2C1 IRAK1 PEX26 MPHOSPH9 MTRFR
TRIM59 CHAMP1 GKN2 OR2B6 CWF19L1 PFDN5 HDAC9 RAPSN ATP6V1B1 CYLC1 OR4P4 ZSCAN20 KISS1 ACTL6A TNFRSF19 TCAF1 SRFBP1 OR4D2 ACTR1B CLEC3A HCFC1R1 APEX2 TXNL4A COMMD1 TMEM223
THSD7A HILPDA TMEM63C APCS PRR9 NUP62 CASP12 LRRC8B TXNIP NT5M MRPL53 LANCL3 A1BG ZDHHC9 PCDHGA3 AKAP14 PLSCR4 TIGIT OR6K6 COMMD3 EBAG9 MAGEB2 TELO2 KCTD7 CDH18
RNF19A PRSS8 CALHM4 NAALAD2 AIF1 TCF7L2 PRKCSH PEF1 PARP16 TMEM232 S100A5 SCCPDH QTRT2 S100Z OCRL TMEM106B ODAPH CXCL9 ADCK1 NEK4 RNF2 ETV3L IL11RA GABRP CYP1A1
TRIM10 DGLUCY MAP2K7 ANXA3 MRPS24 PPP1CA WWP2 UBE2E3 RXFP4 SAA4 CSN1S1 DUSP29 MAGEB16 MRPL44 WDFY1 SYSRN ADPGK APOOL GPR83 LASP1 MILR1 COLGALT1 LINC02268 VSNL1 SMYD1
PAQR8 MINDY4 CNTRL MRPL13 TMEM35B RPAP2 EXD2 USP33 AGAP1 APIP TEX38 BNIP3 CD8B2 D2HGDH FBXL15 LDLRAD1 PLPPR5 SLC5A9 PLXNA3 DAXX SLC25A52 VPS72 USP40 CA5B WFDC11
RWDD3 MRPS35 RCAN1 FAM114A2 GAPVD1 LYRM2 STMN2 HMCN2 FNBP1L EFCAB12 CORO1B PINX1 CD59 TMEM69 ORC5 MRPL45 CHST9 SERPINA2 TRAF3IP2 OR52A5 DHRS3 KIF5A DDX39A FOXI2 CLCN6
MYO1A JCAD SPATA13 WDR55 HAPLN2 CLDN4 GID8 ERCC6 TIGD3 GPRASP2 TEX10 GRM3 ADRB2 METAP2 ARAP1 PSRC1 ANK3 WFDC13 DIRAS2 TMEM259 CUL4B TBCEL RSPH10B MYO15B ALDH7A1
NUDCD3 CA6 KCNAB1 GPR35 DDX56 RUVBL1 AMBP GPR52 TECRL BAALC ELP2 NOC3L IDO2 OR4C12 METTL16 NOD1 HEATR3 SCGB3A2 BATF NDFIP2 HAGH MYOCD MAP2K2 SDHAF1 APLP1
FREY1 SERINC1 IQCJ MTMR9 ZMYND10 KCTD15 UBR1 EVI5L FKBP11 ZSCAN26 NANOG PHGDH SCN9A DNASE1L3 PCTP SDHAF4 SLC5A2 SEM1 CHODL MESP1 LSM5 DNAH12 RAD51 CLASP1 MBL2
UROC1 SEMA4F TRAM1L1 OLFM2 MYO7A EFHC2 STK24 MTERF4 SLC12A1 PIR MUCL3 MND1 TAS2R1 TXN2 ALDH8A1 MYL12B BCL9L SRRT LAMP1 EFCAB9 GPR15LG OR56B4 HBZ HCRT FLG2
GCSAM ZKSCAN4 NDUFAB1 C8B OR6N2 MRPS9 CDY2A SLC35A5 ATG3 SIPA1L3 NEIL2 PDE6A NLRP1 ACAD9 ADCY8 SAMSN1 EIF4E2 AGTR1 MARCHF11 TUBAL3 CLCN1 KRTAP11-1 TLR8 CHCHD4 SPATA16
METAP1D SLC11A1 FMNL3 NRAS ESPNL NIFK VSIG1 OR2V2 NVL UNC79 ASPM F9 GPR39 PDE2A CAMKV IL36RN ARL5B CDC42EP2 LAIR1 EVL TBC1D32 GPR22 CCNYL1 SERPINB11 RPL28
MICAL3 TYW2 TIFAB DMAC2 SLX1A ULK2 ITGAV SHKBP1 DCP2 GTPBP10 XBP1 SLC39A10 XIRP1 NDUFA9 YJU2 CLDN17 PGCKA1 GJE1 AK4 OR1D2 CDC40 PHC3 MEIOB FBXO47 SETD2
ISCA1 DEFB135 GTF2H2C AIM2 ZNF688 CCDC157 SF3A1 YIPF1 ADAM7 P4HA2 VPS35L SLC2A7 DEFB125 HOXA3 GUCY2C FTH1 OR4F29 IL3 L3MBTL4 PIKFYVE CLN6 DFFA TMC2 ZNF414 TBATA
BCL2L15 USP18 IQCC PM20D1 MTHFD1L CRISP1 USP15 RARA LACTB OR52E4 TMEM250 OCM PSME2 NRXN1 XK TRHR TMOD1 NFATC4 ABHD2 SERPINA7 FAM110D TRMT11 MBOAT4 ZNF473 TCEAL6
ZFP30 ILF2 PKD2L2 SNX7 SRRM4 LIPG FSHR PPFIA2 CCRL2 GPCPD1 ZBTB33 TTC3 GAST THSD8 LHFPL3 RFX2 CREB3L4 CHRNG JMJD1C GPR87 DHRS7 NISCH SELPLG SMG9 DGCR6L
KY ACO1 KIAA2012 SERPINB12 CTIF TMEM131L SLC25A30 PIGH THEMIS2 CD74 BTF3L4 FGFR4 LIPI KIF3C IGFBP6 PPM1A WFIKKN2 MMAB GABRB1 GABRA4 ADAT3 ARL6IP5 STYX SH3RF2 NUDT2
SOX6 GRHL2 CD53 NCAPG OR1B1 CBR3 H2BC4 AKAP11 CFAP95 BRICD5 CLEC5A CXCL17 TFEB CD163 KNDC1 ZCCHC12 RABEP2 APBB1IP BTBD6 SPC25 COX7B2 KMT5B POU6F2 GGT5 CDHR5
UBR7 GON7 CXCL10 MAPK1 GPT2 PMPCB NTS ZSCAN21 CLK4 EVA1C KRT18 ART3 NREP CAPN13 PKD1L1 PEAR1 GLYATL3 OR5V1 MRPS14 NLRP4 CAPN10 MRPS18A METTL24 GPX6 CNGB1
ADGRA1 COL6A2 SYTL3 CAPN8 CCDC184 SPMAP2 SMARCAL1 ACBD6 F8A1 EAPP OR4X1 FAM169A KLHL25 LRIG1 DDX52 EGR1 RAB40B HOXB3 PTER ACSBG1 FMR1NB BTN1A1 TSNAXIP1 EIPR1 PCM1
EXOSC10 CSF3R GPAM TMEM174 HGFAC RAB19 POU3F1 HIGD1C NEK9 ZNF541 ZBTB14 AMOT SLC29A2 FGF6 GPR137C RNF223 HHLA1 ZNF518B TOP1 TFAP2B LIN28A MOB3C CD55 CYP1B1 ABHD3
KMT5C DSG4 GPRC5D QSOX1 BPIFA1 OR10G6 SDC1 MAL2 SLC22A12 ZNF436 SEPTIN14 CDK3 PDHA1 RAB8A FBXW2 OAS2 OR4A15 MED23 BPIFA3 PCOLCE2 GRB10 OR51T1 ENTPD5 IPO5 LYRM9
PIK3C3 ELP5 EDARADD JPH4 IL1RAPL1 BMP15 MAGEL2 NDUFS2 CWC25 PTN ARL6IP1 DAPL1 PABIR3 CIMIP2A SCN10A TENM2 UBE2Q2 DDX27 WIPF2 JHY PRICKLE3 SLF2 PRDM14 RPTN STK32A
SUN2 NR0B2 STOML3 SRSF10 CT45A10 RUNDC3A DERA SOD1 SYNE4 CELA1 LENG8 YTHDF3 EPGN TCN2 EPCIP CHD8 TNFRSF11B SGO2 AGBL3 ADAR OPN5 MRPL34 FGFBP1 KCNS3 OR4K1
OR10G3 FOS CCN4 TSSK6 CYB5A RORB SPG21 OR6C65 MRPL9 PCBD1 ELOVL2 ARHGEF26 NHSL2 MUS81 ADAMDEC1 TMEM207 CSGALNACT1 GNS ASPSCR1 DEFB103B KCNK13 LDHAL6B MICU3 PPP1R3A CSHL1
CYP2C18 PCDHB12 SEMG2 GIN1 OR1S2 DERL1 DLST PROX2 ZNF444 YIPF7 COQ3 VPS28 ZNF483 OR8S1 ABLIM1 PLA2G12A CTNS SP7 KCTD14 IL5 KCNJ15 PEX14 TPM4 KLHDC10 PGK2
ZNF475 ARL14 TP63 LSM4 GPR142 BUB1B DYNC2LI1 OR10W1 PHF12 SLCO1C1 FOXN4 KCNN3 TFF1 NUMBL FCSK NONO ITCH SLC8A1 CHRNA5 LMBRD2 MCRIP1 KCND1 CCDC78 NXPE2 IL13RA2
OR51F2 AWAT1 LRRC3C GJD2 FSD2 SKAP2 TAAR2 BEX4 PPP1CB CHRNA4 SULT1A4 RGS3 AANAT OOSP2 DGKA INSL5 ERCC3 PTPRCAP PKHD1 ELOB RANBP3L DDA1 TIAM1 PHKA2 LLPH
INHA RBM4 SLC10A2 GRIA1 DUSP10 TIMD4 NLRP14 SUGT1 CSNK2A2IP CACNB3 IL12RB2 GDNF NUDT21 OR4C5 SIAH1 SLC7A13 PPP1R37 ARHGEF11 TPBG ACAA1 COX17 CCDC186 DHX34 C1QTNF9B ZNF449
FSTL5 IL22 ITGB5 AOX1 TPTE SPINK13 CEP83 ANXA10 CDC16 OTUD6A INTS14 IL13 TKTL2 ARIH2 CD101 EXT1 TNFSF10 SNAPC1 TMEM26 RPRD2 OLFML2B NCLN MMP19 DBN1 OR13C3
OR2D3 MYCBP PROK2 ACBD7 LIPM TMEM179 IKZF2 CCDC15 SHC3 PDK4 NME4 INPP4A SCIN CAV1 OSTN TBC1D21 ZCWPW2 CPNE4 PCK2 OR12D3 IL6 IL38 SLC25A31 ARPP19 PPT1
GAPT SCGB1C2 THG1L TRIM2 METTL9 GNA13 NRF1 BOD1L1 GSPT2 FLYWCH2 RTL9 RPH3A HECW1 PRKCQ HOXB1 TRPV2 ZNF697 ADAP2 SPAG11A KRT19 ZNF519 PATE3 ZNF605 PRNP MROH2B
TTC23 TMT1A BBS9 FABP2 TCHH UBA7 MSH3 DHFR SPAAR PPP1R3B TRIR CCNI DSPP SNAP23 BNIPL OR9H1 H2BC5 FUNDC1 LIPH CTPS1 MIA C1QTNF6 INTS12 SEPTIN3 ERLIN2
CHD7 ALPK3 KCNV2 EDN3 MED18 VIM MRPL23 RECQL NCSTN COPA ATP1A4 CAPN12 CIAO3 ANKS3 DNAAF8 CCL24 PRORP SLC35F2 EMC9 SYNE1 HEMGN DPEP2NB ITGA10 OR5P3 TWSG1
IL1A MRAS ECT2 DPP10 ANAPC7 TMCO5A PATE4 POLR1D PSMB4 DLX6 PIGM CKB DSTN PTPN3 RAMAC CCL11 IAPP SIX6 TMEM62 SCN4A TMSB10 DNAJC27 ZNF800 CPT2 CPOX
EIF4E3 DNASE2B GALR2 COX6C EMCN PMEPA1 PEX3 CUZD1 MRPL52 BEX2 RGS21 TSPAN8 TMPRSS11E PCDHGB2 NFIA TEX29 TMEM212 RRH DMRTA1 LSG1 HECTD3 RAD51B IL9R NT5DC1 TCIM
TGM6 RGSL1 ARFGAP1 RPL22 HOXA6 MAP7D3 ELAC1 CNOT7 DDX25 PUS3 OR2A4 UBE2V2 SNRPF REC114 NDUFS7 RANBP6 S100A6 LDHC CYB5B TNFAIP8 ABI1 ZFP42 CYB561D1 NXT1 DPP6
NOVA1 FABP6 ANKRD55 MTHFD2L SPART SH3BGRL CDH17 SLC34A2 TM7SF3 IL2 L1TD1 PSD2 MRPL4 MRPS2 ZSWIM5 SCGB2A1 OR6B3 OR1Q1 HTR2B CD5 EREG TRAF7 OR4L1 RNASE7 MIGA1
TIA1 MYLK3 ZNF329 PLSCR5 FABP9 CCDC93 OGFR STAMBPL1 UCMA DIXDC1 NPPA NHSL3 COMMD10 ITGA2 CAMLG EFHD1 NUBPL CYP7B1 ZNF839 MPLKIP CCT8 MYO5C TJP3 TMEM100 NAMPT
